Set: Yaba monkey tumor virus 110R
Species: Homo sapiens
Database: Enrichr library Virus-Host PPI P-HIPSTer 2020
Set type: human proteins that interact, or are predicted to interact, with a virus or viral protein
Resource: http://phipster.org/

Genes (78):
- DHX32 (DEAH-box helicase 32 (putative))
- DDX53 (DEAD-box helicase 53)
- DDX42 (DEAD-box helicase 42)
- CALM1 (calmodulin 1)
- DDX39A (DExD-box helicase 39A)
- EIF4A2 (eukaryotic translation initiation factor 4A2)
- EIF4A3 (eukaryotic translation initiation factor 4A3)
- DDX46 (DEAD-box helicase 46)
- DDX27 (DEAD-box helicase 27)
- DDX6 (DEAD-box helicase 6)
- HNRNPM (heterogeneous nuclear ribonucleoprotein M)
- DDX31 (DEAD-box helicase 31)
- SRC (SRC proto-oncogene, non-receptor tyrosine kinase)
- BRCA1 (BRCA1 DNA repair associated)
- DHX40 (DEAH-box helicase 40)
- YWHAZ (tyrosine 3-monooxygenase/tryptophan 5-monooxygenase activation protein zeta)
- GLE1 (GLE1 RNA export mediator)
- EIF4G3 (eukaryotic translation initiation factor 4 gamma 3)
- MAGOHB (mago homolog B, exon junction complex subunit)
- HNRNPR (heterogeneous nuclear ribonucleoprotein R)
- DDX23 (DEAD-box helicase 23)
- RBM8A (RNA binding motif protein 8A)
- ARRB2 (arrestin beta 2)
- DDX17 (DEAD-box helicase 17)
- VCP (valosin containing protein)
- YWHAQ (tyrosine 3-monooxygenase/tryptophan 5-monooxygenase activation protein theta)
- CHD2 (chromodomain helicase DNA binding protein 2)
- WRN (WRN RecQ like helicase)
- APP (amyloid beta precursor protein)
- DDX3Y (DEAD-box helicase 3 Y-linked)
- DDX28 (DEAD-box helicase 28)
- DDX21 (DExD-box helicase 21)
- SMARCA4 (SWI/SNF related BAF chromatin remodeling complex subunit ATPase 4)
- EIF4A1 (eukaryotic translation initiation factor 4A1)
- DHX9 (DExH-box helicase 9)
- SMARCA5 (SNF2 related chromatin remodeling ATPase 5)
- DDX4 (DEAD-box helicase 4)
- BTAF1 (B-TFIID TATA-box binding protein associated factor 1)
- ERCC6L2 (ERCC excision repair 6 like 2)
- STAT1 (signal transducer and activator of transcription 1)
- DDX5 (DEAD-box helicase 5)
- VARS1 (valyl-tRNA synthetase 1)
- SMARCAL1 (SNF2 related chromatin remodeling annealing helicase 1)
- CHD1L (chromodomain helicase DNA binding protein 1 like)
- TK1 (thymidine kinase 1)
- GRB2 (growth factor receptor bound protein 2)
- DDX47 (DEAD-box helicase 47)
- PSMD4 (proteasome 26S subunit ubiquitin receptor, non-ATPase 4)
- ERCC6 (ERCC excision repair 6, chromatin remodeling factor)
- ELAVL1 (ELAV like RNA binding protein 1)
- INO80 (INO80 complex ATPase subunit)
- TDRD12 (tudor domain containing 12)
- DDX39B (DExD-box helicase 39B)
- ASCC3 (activating signal cointegrator 1 complex subunit 3)
- DDX50 (DExD-box helicase 50)
- YWHAG (tyrosine 3-monooxygenase/tryptophan 5-monooxygenase activation protein gamma)
- SMARCAD1 (SNF2 related chromatin remodeling ATPase with DExD box 1)
- DDX10 (DEAD-box helicase 10)
- DDX20 (DEAD-box helicase 20)
- HFM1 (helicase for meiosis 1)
- HLTF (helicase like transcription factor)
- ZRANB3 (zinc finger RANBP2-type containing 3)
- MAGOH (mago homolog, exon junction complex subunit)
- NUP214 (nucleoporin 214)
- DHX15 (DEAH-box helicase 15)
- DDX18 (DEAD-box helicase 18)
- DDX56 (DEAD-box helicase 56)
- PKM (pyruvate kinase M1/2)
- EP300 (EP300 lysine acetyltransferase)
- ATM (ATM serine/threonine kinase)
- DDX59 (DEAD-box helicase 59)
- BAG3 (BAG cochaperone 3)
- PDCD4 (programmed cell death 4)
- TDRD9 (tudor domain containing 9)
- DDX3X (DEAD-box helicase 3 X-linked)
- NUCLEOLIN (nucleolin multifunctional protein)
- DDX1 (DEAD-box helicase 1)
- DDX41 (DEAD-box helicase 41)
